# protein-disulfide reductase activity

Organism: Drosophila melanogaster
Source: Gene Ontology annotations
Aspect: molecular function
Evidence codes: IBA biological aspect of ancestor; IDA direct assay; IEA electronic annotation; ISS sequence or structural similarity

Catalysis of the reaction: a protein with reduced sulfide groups = a protein with oxidized disulfide bonds.

Genes annotated directly (12):
- Alr (Augmenter of liver regeneration): enables, ISS
- CaBP1 (calcium-binding protein 1): enables, IBA
- Ccs (Copper chaperone for superoxide dismutase): enables, ISS (has input Ccs; has input Sod1)
- CG5554 (uncharacterized protein): enables, ISS
- CG7950 (uncharacterized protein): enables, IEA; ISS; IBA
- CG8517 (uncharacterized protein): enables, IEA
- CG8993 (uncharacterized protein): enables, IEA
- dhd (deadhead): enables, IDA (has input ProtA; part of sperm DNA decondensation; happens during fertilization) PMID:27876811; IDA (has input CG4511) PMID:39480878; IEA; IBA
- Ero1L (Endoplasmic reticulum oxidoreductin-1-like): enables, IEA; IBA
- Tmx3 (Thioredoxin-related transmembrane protein 3): enables, ISS
- Trx2 (Thioredoxin 2): enables, IEA; IBA
- TrxT (Thioredoxin T): enables, IEA; ISS; IBA

Genes annotated directly: enables, ISS; IBA (4):
CG13473 Coa7 CG42376 Txl

Further genes annotated to more specific terms (10):
CG3939, CG4511, cl, Qsox1, Qsox2, Qsox3, Qsox4, SelT, Trxr1, Trxr2

Identifier: GO:0015035
Synonyms: peptide disulfide oxidoreductase activity; peptide disulphide oxidoreductase activity; protein disulfide oxidoreductase activity; protein disulfide-oxidoreductase activity; protein disulphide oxidoreductase activity
Parent terms: is a disulfide oxidoreductase activity; is a catalytic activity, acting on a protein
Child terms with annotated genes: flavin-dependent sulfhydryl oxidase activity (6); protein-disulfide reductase [NAD(P)H] activity (6)
